Cell type: Stem cells, Large intestine
Species: Mus musculus
Database: singleCellBase
Subtypes: Proliferating stem cells
Papers: Single-cell transcriptomics of 20 Mouse organs creates a Tabula Muris
Tissue: Large intestine

Markers, PMID 30283141 (2):
Lgr5 Mki67
